SMARCC1 (SWI/SNF related BAF chromatin remodeling complex subunit C1) (part 6 of 9)
Homo sapiens, GTRD 20.06

Method: at least one ChIP-seq meta-cluster of the factor in the promoter, -1000 to +100 bp from the transcription start site

Bound genes, continued:
HS6ST2-AS1 HS6ST3 hsa-mir-423 HSBP1 HSBP1L1 HSCB HSD11B1 HSD11B1-AS1 HSD11B1L HSD11B2 HSD17B1 HSD17B1-AS1 HSD17B10 HSD17B11 HSD17B12 HSD17B14 HSD17B3-AS1 HSD17B4 HSD17B6 HSD17B7 HSD17B7P2 HSD17B8 HSD3B1 HSD3B7 HSD52
HSDL1 HSDL2 HSF1 HSF2 HSF2BP HSF4 HSH2D HSP90AA1 HSP90AB1 HSP90AB3P HSP90B1 HSPA12A HSPA12A-AS1 HSPA12B HSPA13 HSPA14 HSPA1A HSPA1B HSPA1L HSPA2 HSPA2-AS1 HSPA4 HSPA4L HSPA5 HSPA5-DT
HSPA6 HSPA8 HSPA9 HSPB1 HSPB2 HSPB2-C11orf52 HSPB3 HSPB6 HSPB7 HSPB8 HSPB9 HSPBAP1 HSPBP1 HSPD1 HSPD1P12 HSPE1 HSPE1-MOB4 HSPE1P22 HSPE1P24 HSPG2 HSPH1 HTATIP2 HTATSF1 HTD2 HTR1A
HTR1D HTR1E HTR2A HTR2B HTR3A HTR3B HTR3D HTR3E HTR4 HTR5A HTR6 HTR7 HTR7P1 HTRA1 HTRA2 HTRA3 HTT HTT-AS HUNK HUS1 HUWE1 HVCN1 HYAL1 HYAL2 HYAL3
HYAL4 HYCC1 HYCC2 HYI HYI-AS1 HYKK HYLS1 HYMAI HYOU1 HYPK IAH1 IARS1 IARS2 IARS2P1 IBA57 IBA57-DT IBTK ICA1 ICA1L ICAM1 ICAM2 ICAM3 ICAM4 ICAM4-AS1 ICAM5
ICE1 ICE2 ICMT ICMT-DT ID1 ID2 ID2-AS1 ID3 ID4 IDE IDH1 IDH1-AS1 IDH2 IDH3A IDH3B IDH3G IDI1 IDI2-AS1 IDNK IDO1 IDO2 IDS IDUA IER2 IER3
IER3IP1 IER5 IER5L IFFO1 IFFO2 IFI16 IFI27 IFI27L1 IFI27L2 IFI30 IFI35 IFI44 IFI44L IFI6 IFIH1 IFIT1 IFIT2 IFIT3 IFIT5 IFITM1 IFITM10 IFITM2 IFITM3 IFNA14 IFNA16
IFNA5 IFNAR1 IFNAR2 IFNB1 IFNGR1 IFNGR2 IFNLR1 IFRD1 IFRD2 IFT122 IFT140 IFT172 IFT20 IFT22 IFT25 IFT27 IFT38 IFT43 IFT46 IFT52 IFT54 IFT56 IFT57 IFT70A IFT70B
IFT74 IFT74-AS1 IFT80 IFT81 IFT88 IFTAP IGBP1 IGDCC3 IGDCC4 IGF1 IGF1R IGF2 IGF2-AS IGF2BP1 IGF2BP2 IGF2BP2-AS1 IGF2BP3 IGF2R IGFALS IGFBP2 IGFBP3 IGFBP4 IGFBP5 IGFBP6 IGFBP7
IGFBPL1 IGFL2 IGFL2-AS1 IGFL3 IGFL4 IGFLR1 IGFN1 IGHD2-8 IGHD7-27 IGHE IGHEP1 IGHJ1 IGHJ2 IGHJ2P IGHJ3 IGHMBP2 IGHV1-3 IGHV1-67 IGHV3-15 IGHV3-23 IGHV3-25 IGHV3-60 IGHV3-74 IGHV3-76 IGHV3-79
IGHV4-30-2 IGHV7-81 IGHVII-60-1 IGKC IGKV2D-40 IGKV6D-41 IGLON5 IGLV1-36 IGLV1-47 IGLV1-51 IGLV2-28 IGLV2-33 IGLV2-8 IGLV3-19 IGLV3-21 IGLV3-22 IGLV3-32 IGLV3-7 IGLV3-9 IGLV4-69 IGLV6-57 IGLV7-46 IGLVI-68 IGLVI-70 IGLVV-66
IGSF1 IGSF10 IGSF11 IGSF21 IGSF23 IGSF3 IGSF8 IGSF9 IGSF9B IHH IK IKBIP IKBKB IKBKB-DT IKBKE IKBKG IKZF1 IKZF2 IKZF3 IKZF4 IKZF5 IL10RA IL10RB IL11 IL11RA
IL12A IL12A-AS1 IL12B IL12RB1 IL12RB2 IL13RA1 IL13RA2 IL15 IL15RA IL16 IL17B IL17C IL17D IL17RA IL17RB IL17RC IL17RD IL17RE IL17REL IL18 IL18BP IL18R1 IL18RAP IL19 IL1A
IL1B IL1R1 IL1R2 IL1RAP IL1RAPL1 IL1RAPL2 IL1RN IL20 IL20RA IL20RB IL21 IL21R IL22 IL22RA1 IL23A IL24 IL26 IL27RA IL2RA IL2RG IL31RA IL32 IL33 IL33R IL34
IL38 IL3RA IL40 IL4I1 IL4R IL5 IL5RA IL6 IL6-AS1 IL6R IL6R-AS1 IL6ST IL6ST-DT IL7 IL7R ILDR1 ILDR2 ILF2 ILF3 ILF3-DT ILK ILKAP ILRUN ILRUN-AS1 IMMP1L
IMMP2L IMMT IMP3 IMP4 IMPA1 IMPA2 IMPACT IMPDH1 IMPDH1P10 IMPDH2 IMPG1 IMPG2 INAFM1 INAFM2 INAVA INCA1 INCENP INF2 ING1 ING2 ING2-DT ING3 ING4 ING5 INGX
INHA INHBA INHBB INHBE INIP INKA1 INKA2 INKA2-AS1 INMT INMT-MINDY4 INO80 INO80B INO80B-WBP1 INO80C INO80D INO80E INPP1 INPP4A INPP4B INPP5A INPP5B INPP5D INPP5E INPP5F INPP5J
INPP5K INPPL1 INSC INSIG1 INSIG1-DT INSIG2 INSL4 INSL6 INSM1 INSM2 INSR INSYN1 INSYN2A INSYN2B INTS1 INTS10 INTS11 INTS12 INTS13 INTS14 INTS15 INTS2 INTS3 INTS4 INTS5
INTS6 INTS6-AS1 INTS6L INTS6L-AS1 INTS7 INTS8 INTS9 INTU INVS IP6K1 IP6K2 IP6K3 IPCEF1 IPMK IPO11 IPO13 IPO4 IPO5 IPO7 IPO8 IPO9 IPO9-AS1 IPPK IQANK1 IQCB1
IQCC IQCE IQCH IQCH-AS1 IQCK IQCM IQCN IQGAP1 IQGAP2 IQGAP2-AS1 IQGAP3 IQSEC1 IQSEC2 IQSEC3 IQSEC3P3 IQUB IRAG1-AS1 IRAG2 IRAK1 IRAK1BP1 IRAK2 IRAK3 IRAK4 IREB2 IRF1
IRF2 IRF2-DT IRF2BP1 IRF2BP2 IRF2BPL IRF3 IRF4 IRF5 IRF5P1 IRF6 IRF7 IRF8 IRF9 IRGM IRGQ IRS1 IRS2 IRS4 IRX2 IRX3 IRX4 IRX4-DT IRX5 IRX6 ISCA1
ISCA2 ISCU ISG15 ISG20 ISG20L2 ISL1 ISL1-DT ISL2 ISLR2 ISLR2-AS1 ISM1 ISM2 ISOC1 ISOC2 IST1 ISY1 ISY1-RAB43 ISYNA1 ITCH ITFG1 ITFG2 ITFG2-AS1 ITGA1 ITGA10 ITGA11
ITGA2 ITGA2B ITGA3 ITGA4 ITGA5 ITGA6 ITGA7 ITGA8 ITGA9 ITGA9-AS1 ITGAE ITGAL ITGAM ITGAV ITGAX ITGB1 ITGB1-DT ITGB1BP1 ITGB1BP2 ITGB2 ITGB2-AS1 ITGB3 ITGB3BP ITGB4 ITGB5
ITGB6 ITGB7 ITGB8 ITGB8-AS1 ITGBL1 ITIH1 ITIH3 ITIH4 ITK ITLN2 ITM2B ITM2C ITPA ITPK1 ITPKA ITPKB ITPKB-IT1 ITPKC ITPR1 ITPR1-DT ITPR2 ITPR3 ITPRID1 ITPRID2 ITPRIP
ITPRIPL1 ITPRIPL2 ITSN1 ITSN2 IVD IVL IVNS1ABP IWS1 IZUMO1 IZUMO1R IZUMO4 JADE1 JADE2 JADE3 JAG1 JAG2 JAGN1 JAK1 JAK2 JAK3 JAKMIP1 JAKMIP1-DT JAKMIP2 JAKMIP2-AS1 JAM2
JAM3 JAML JARID2 JARID2-AS1 JAZF1 JCAD JCHAIN JDP2 JHY JKAMP JMJD1C JMJD1C-AS1 JMJD4 JMJD6 JMJD7 JMJD7-PLA2G4B JMJD8 JMY JOSD1 JOSD2 JPH1 JPH2 JPH3 JPH4 JPT1
JPT2 JPX JRK JRKL JSRP1 JTB JTB-DT JTBP1 JUN JUNB JUND JUP KAAG1 KALRN KANK1 KANK1-AS1 KANK2 KANK3 KANK4 KANSL1 KANSL1-AS1 KANSL1L KANSL2 KANSL3 KANTR
KARS1 KARS1P1 KAT14 KAT2A KAT2B KAT5 KAT6A KAT6B KAT7 KAT8 KATNA1 KATNAL1 KATNAL2 KATNB1 KATNBL1 KATNBL1P5 KATNIP KAZALD1 KAZALD1-DT KAZN KBTBD11 KBTBD11-AS1 KBTBD11-OT1 KBTBD2 KBTBD3
KBTBD4 KBTBD6 KBTBD6-DT KBTBD7 KBTBD8 KC6 KC877392.1 KCMF1 KCNA1 KCNA2 KCNA3 KCNA5 KCNA6 KCNA6-AS1 KCNA7 KCNAB1 KCNAB2 KCNAB3 KCNB1 KCNB2 KCNC1 KCNC2 KCNC3 KCNC4 KCNC4-DT
KCND1 KCND2 KCND3 KCNE1 KCNE3 KCNE4 KCNF1 KCNG1 KCNG3 KCNH1 KCNH2 KCNH3 KCNH4 KCNH5 KCNH6 KCNH8 KCNIP1 KCNIP1-AS1 KCNIP2 KCNIP2-AS1 KCNIP3 KCNIP4 KCNJ10 KCNJ11 KCNJ12
KCNJ13 KCNJ16 KCNJ2 KCNJ2-AS1 KCNJ4 KCNJ5 KCNJ5-AS1 KCNJ6 KCNJ8 KCNK1 KCNK10 KCNK12 KCNK13 KCNK17 KCNK2 KCNK3 KCNK4 KCNK5 KCNK6 KCNK7 KCNK9 KCNMA1 KCNMB2 KCNMB4 KCNN1
KCNN2 KCNN3 KCNN4 KCNQ1 KCNQ1-AS1 KCNQ1OT1 KCNQ2 KCNQ3 KCNQ4 KCNQ5 KCNRG KCNS1 KCNS2 KCNS3 KCNT1 KCNT2 KCNV1 KCP KCTD1 KCTD10 KCTD11 KCTD12 KCTD13 KCTD14 KCTD15
KCTD16 KCTD17 KCTD18 KCTD19 KCTD2 KCTD20 KCTD21 KCTD21-AS1 KCTD3 KCTD4 KCTD5 KCTD6 KCTD7 KCTD8 KCTD9 KDELR1 KDELR2 KDELR3 KDM1A KDM1B KDM2A KDM2B KDM3A KDM3B KDM4A
KDM4B KDM4C KDM4D KDM5A KDM5B KDM5C KDM5D KDM6A KDM6B KDM7A KDM7A-DT KDM8 KDR KDSR KDSR-DT KEAP1 KERA KF459542.1 KGD4 KHDC1 KHDC1-AS1 KHDC4 KHDRBS1 KHDRBS2 KHDRBS3
KHK KHNYN KHSRP KIAA0040 KIAA0087 KIAA0232 KIAA0319 KIAA0319L KIAA0408 KIAA0513 KIAA0586 KIAA0753 KIAA0825 KIAA0930 KIAA1143 KIAA1143P2 KIAA1191 KIAA1191P1 KIAA1191P2 KIAA1217 KIAA1328 KIAA1328P1 KIAA1549 KIAA1586 KIAA1614
KIAA1671 KIAA1671-AS1 KIAA1755 KIAA1958 KIAA2012 KIAA2013 KICS2 KIDINS220 KIF11 KIF12 KIF13A KIF13B KIF14 KIF15 KIF16B KIF17 KIF18A KIF18B KIF19 KIF1A KIF1B KIF1C KIF20A KIF20B KIF21A
KIF21B KIF22 KIF23 KIF23-AS1 KIF26A KIF26B KIF26B-AS1 KIF27 KIF2A KIF2C KIF3A KIF3B KIF3C KIF4A KIF5A KIF5B KIF5C KIF6 KIF7 KIF9 KIFAP3 KIFBP KIFC1 KIFC2 KIFC3
KILH KIN KIR3DX1 KIRREL1 KIRREL2 KIRREL3 KIRREL3-AS3 KISS1 KISS1R KIT KITLG KIZ KIZ-AS1 KLB KLC1 KLC2 KLC3 KLC4 KLF10 KLF11 KLF13 KLF14 KLF15 KLF16 KLF17P2
KLF2 KLF2-DT KLF2P2 KLF3 KLF4 KLF5 KLF6 KLF7 KLF8 KLF9 KLHDC1 KLHDC10 KLHDC2 KLHDC3 KLHDC4 KLHDC7A KLHDC8A KLHDC8B KLHDC9 KLHL10 KLHL11 KLHL12 KLHL14 KLHL17 KLHL18
KLHL2 KLHL20 KLHL21 KLHL22 KLHL24 KLHL25 KLHL25P1 KLHL26 KLHL27 KLHL28 KLHL29 KLHL3 KLHL32 KLHL33 KLHL35 KLHL36 KLHL38 KLHL4 KLHL41 KLHL42 KLHL5 KLHL6 KLHL6-AS1 KLHL7 KLHL8
KLHL9 KLK10 KLK13 KLK5 KLK6 KLK8 KLKB1 KLKP1 KLLN KLRC1 KLRC2 KLRD1 KLRG1 KLRK1 KLRK1-AS1 KMO KMT2A KMT2B KMT2C KMT2D KMT2E KMT5A KMT5AP2 KMT5B KMT5C
KNCN KNDC1 KNG1 KNL1 KNOP1 KNSTRN KNTC1 KPNA1 KPNA2 KPNA3 KPNA4 KPNA5 KPNA6 KPNA7 KPNB1 KPNB1-DT KPTN KRABD2 KRABD3 KRABD4 KRABD5 KRAS KRCC1 KREMEN1 KREMEN2
KRI1 KRIT1 KRR1 KRT10 KRT10-AS1 KRT12 KRT13 KRT15 KRT16 KRT17 KRT18 KRT18P12 KRT18P31 KRT18P35 KRT18P46 KRT18P49 KRT18P55 KRT18P57 KRT19 KRT19P2 KRT19P6 KRT20 KRT222 KRT223P KRT224P
KRT23 KRT24 KRT27 KRT39 KRT4 KRT40 KRT41P KRT42P KRT5 KRT6A KRT6B KRT7 KRT7-AS KRT75 KRT77 KRT8 KRT80 KRT81 KRT86 KRT87P KRT8P12 KRT8P22 KRT8P41 KRT9 KRTAP1-5
KRTAP10-4 KRTAP10-5 KRTAP13-3 KRTAP2-3 KRTAP2-4 KRTAP20-4 KRTAP29-1 KRTAP3-1 KRTAP3-4P KRTAP4-11 KRTAP4-12 KRTAP4-2 KRTAP4-4 KRTAP4-6 KRTAP4-8 KRTAP4-9 KRTAP5-11 KRTAP5-14P KRTAP5-2 KRTAP5-5 KRTAP5-AS1 KRTCAP2 KRTCAP3 KRTDAP KSR1
KSR2 KTI12 KTN1 KTN1-AS1 KXD1 KY KYAT1 KYAT3 KYNU L1CAM L1CAM-AS1 L29074.1 L2HGDH L3HYPDH L3MBTL1 L3MBTL2 L3MBTL3 L3MBTL4 L3MBTL4-AS1 LACC1 LACTB LACTB2 LACTB2-AS1 LACTBL1 LAD1
LAG3 LAIR1 LAMA1 LAMA2 LAMA3 LAMA4 LAMA5 LAMA5-AS1 LAMB1 LAMB2 LAMB3 LAMB4 LAMC1 LAMC2 LAMC3 LAMP1 LAMP2 LAMP3 LAMTOR1 LAMTOR2 LAMTOR3 LAMTOR4 LAMTOR5 LAMTOR5-AS1 LANCL1
LANCL2 LAP3 LAPTM4A LAPTM4B LAPTM5 LARGE1 LARGE1-AS1 LARGE2 LARP1 LARP1B LARP4 LARP4B LARP4B-DT LARP6 LARP7 LARP7P1 LARP7P4 LARS1 LARS2 LAS1L LASP1 LAT LAT2 LATS1 LATS2
LAX1 LAYN LBH LBHD1 LBHD2 LBP LBR LBX1 LBX1-AS1 LBX2 LCA5 LCA5L LCAT LCDR LCE1E LCE3A LCEP1 LCIIAR LCK LCLAT1 LCMT1 LCMT1-AS1 LCMT1-AS2 LCMT2 LCN12
LCN15 LCN2 LCN8 LCNL1 LCOR LCORL LCP1 LCP2 LCT LCT-AS1 LCTL LDAF1 LDAH LDB1 LDB2 LDB3 LDC1P LDHA LDHB LDHD LDLR LDLRAD1 LDLRAD3 LDLRAD4 LDLRAP1
LDOC1 LEAP2 LECT2 LEF1 LEF1-AS1 LEFTY1 LEKR1 LEMD1 LEMD1-AS1 LEMD2 LEMD3 LENEP LENG1 LENG8 LENG8-AS1 LENG9 LEO1 LEPR LEPROT LEPROTL1 LERFS LETM1 LETM2 LETMD1 LETR1
LFNG LGALS1 LGALS12 LGALS2 LGALS3 LGALS3BP LGALS8 LGALS8-AS1 LGALS9 LGALS9C LGALSL LGI1 LGI2 LGI3 LGI4 LGMN LGR4 LGR4-AS1 LGR5 LGR6 LGSN LHB LHCGR LHFPL1 LHFPL2
LHFPL4 LHFPL5 LHFPL6 LHFPL7 LHPP LHX1 LHX1-DT LHX2 LHX2-AS1 LHX3 LHX4 LHX6 LHX8 LHX9 LIAS LIAT1 LIF LIF-AS1 LIF-AS2 LIFR LIFR-AS1 LIG1 LIG3 LIG4 LILRA1
LILRA2 LILRA4 LILRA5 LILRB1 LILRB2 LILRB3 LILRB4 LIMA1 LIMCH1 LIMD1 LIMD2 LIMK1 LIMK2 LIMS1 LIMS1-AS1 LIMS2 LIN28A LIN28B LIN28B-AS1 LIN37 LIN52 LIN54 LIN7A LIN7B LIN7C
LIN9 LINC-PINT LINC00051 LINC00052 LINC00112 LINC00113 LINC00158 LINC00160 LINC00161 LINC00163 LINC00165 LINC00173 LINC00174 LINC00184 LINC00189 LINC00210 LINC00216 LINC00229 LINC00239 LINC00240 LINC00242 LINC00243 LINC00254 LINC00261 LINC00283
LINC00301 LINC00303 LINC00304 LINC00309 LINC00310 LINC00316 LINC00323 LINC00324 LINC00327 LINC00336 LINC00339 LINC00343 LINC00347 LINC00365 LINC00376 LINC00379 LINC00396 LINC00397 LINC00415 LINC00426 LINC00427 LINC00445 LINC00452 LINC00454 LINC00458
LINC00459 LINC00460 LINC00463 LINC00466 LINC00467 LINC00471 LINC00472 LINC00473 LINC00474 LINC00477 LINC00479 LINC00485 LINC00486 LINC00499 LINC00501 LINC00504 LINC00506 LINC00513 LINC00523 LINC00525 LINC00533 LINC00536 LINC00540 LINC00543 LINC00547
LINC00552 LINC00554 LINC00562 LINC00570 LINC00574 LINC00578 LINC00589 LINC00592 LINC00601 LINC00602 LINC00605 LINC00607 LINC00609 LINC00612 LINC00613 LINC00616 LINC00619 LINC00620 LINC00629 LINC00632 LINC00635 LINC00639 LINC00641 LINC00642 LINC00652
LINC00654 LINC00658 LINC00659 LINC00662 LINC00665 LINC00667 LINC00670 LINC00680 LINC00681 LINC00682 LINC00685 LINC00687 LINC00690 LINC00703 LINC00705 LINC00706 LINC00707 LINC00838 LINC00839 LINC00847 LINC00853 LINC00856 LINC00857 LINC00858 LINC00861
LINC00862 LINC00863 LINC00869 LINC00877 LINC00881 LINC00885 LINC00886 LINC00896 LINC00898 LINC00901 LINC00908 LINC00910 LINC00917 LINC00921 LINC00922 LINC00924 LINC00926 LINC00933 LINC00937 LINC00939 LINC00940 LINC00941 LINC00957 LINC00958 LINC00960
LINC00964 LINC00968 LINC00970 LINC00972 LINC00973 LINC01003 LINC01010 LINC01011 LINC01012 LINC01013 LINC01016 LINC01018 LINC01047 LINC01053 LINC01056 LINC01074 LINC01082 LINC01089 LINC01091 LINC01095 LINC01101 LINC01108 LINC01109 LINC01111 LINC01115
LINC01116 LINC01117 LINC01121 LINC01124 LINC01126 LINC01128 LINC01132 LINC01133 LINC01134 LINC01139 LINC01140 LINC01143 LINC01144 LINC01145 LINC01149 LINC01152 LINC01159 LINC01168 LINC01169 LINC01176 LINC01179 LINC01191 LINC01192 LINC01203 LINC01204
LINC01206 LINC01210 LINC01224 LINC01227 LINC01229 LINC01234 LINC01235 LINC01239 LINC01251 LINC01252 LINC01258 LINC01260 LINC01262 LINC01266 LINC01270 LINC01271 LINC01273 LINC01275 LINC01278 LINC01281 LINC01283 LINC01285 LINC01291 LINC01293 LINC01298
LINC01303 LINC01304 LINC01305 LINC01315 LINC01322 LINC01332 LINC01336 LINC01342 LINC01347 LINC01348 LINC01350 LINC01353 LINC01354 LINC01356 LINC01359 LINC01360 LINC01363 LINC01366 LINC01376 LINC01391 LINC01392 LINC01393 LINC01399 LINC01409 LINC01410
LINC01411 LINC01426 LINC01429 LINC01431 LINC01433 LINC01444 LINC01451 LINC01455 LINC01460 LINC01465 LINC01482 LINC01483 LINC01484 LINC01485 LINC01487 LINC01494 LINC01495 LINC01499 LINC01500 LINC01502 LINC01503 LINC01504 LINC01506 LINC01508 LINC01511
LINC01513 LINC01527 LINC01531 LINC01535 LINC01537 LINC01547 LINC01549 LINC01550 LINC01551 LINC01555 LINC01558 LINC01559 LINC01562 LINC01567 LINC01569 LINC01572 LINC01585 LINC01586 LINC01592 LINC01600 LINC01602 LINC01605 LINC01607 LINC01609 LINC01613
LINC01619 LINC01623 LINC01625 LINC01629 LINC01630 LINC01635 LINC01637 LINC01638 LINC01654 LINC01664 LINC01671 LINC01679 LINC01680 LINC01684 LINC01686 LINC01687 LINC01695 LINC01697 LINC01703 LINC01708 LINC01716 LINC01730 LINC01736 LINC01738 LINC01739
LINC01748 LINC01750 LINC01751 LINC01758 LINC01761 LINC01762 LINC01767 LINC01770 LINC01775 LINC01776 LINC01778 LINC01779 LINC01780 LINC01781 LINC01782 LINC01790 LINC01794 LINC01806 LINC01812 LINC01817 LINC01823 LINC01825 LINC01826 LINC01833 LINC01837
LINC01840 LINC01843 LINC01844 LINC01849 LINC01851 LINC01852 LINC01853 LINC01864 LINC01870 LINC01872 LINC01875 LINC01876 LINC01884 LINC01888 LINC01890 LINC01895 LINC01902 LINC01907 LINC01910 LINC01913 LINC01914 LINC01915 LINC01916 LINC01920 LINC01923
LINC01925 LINC01931 LINC01941 LINC01943 LINC01944 LINC01945 LINC01960 LINC01962 LINC01964 LINC01968 LINC01970 LINC01972 LINC01978 LINC01985 LINC01990 LINC01992 LINC01998 LINC01999 LINC02014 LINC02015 LINC02016 LINC02018 LINC02023 LINC02026 LINC02028
LINC02029 LINC02037 LINC02043 LINC02044 LINC02052 LINC02056 LINC02066 LINC02068 LINC02069 LINC02083 LINC02090 LINC02093 LINC02098 LINC02099 LINC02102 LINC02104 LINC02107 LINC02114 LINC02115 LINC02118 LINC02122 LINC02126 LINC02130 LINC02138 LINC02139
LINC02154 LINC02159 LINC02165 LINC02166 LINC02168 LINC02171 LINC02172 LINC02175 LINC02192 LINC02193 LINC02195 LINC02200 LINC02201 LINC02202 LINC02205 LINC02209 LINC02210 LINC02210-CRHR1 LINC02213 LINC02217 LINC02218 LINC02223 LINC02225 LINC02226 LINC02236
LINC02241 LINC02243 LINC02253 LINC02256 LINC02259 LINC02261 LINC02263 LINC02265 LINC02268 LINC02271 LINC02272 LINC02274 LINC02275 LINC02280 LINC02282 LINC02284 LINC02288 LINC02289 LINC02293 LINC02303 LINC02304 LINC02305 LINC02310 LINC02314 LINC02316
LINC02317 LINC02321 LINC02323 LINC02324 LINC02325 LINC02328 LINC02331 LINC02343 LINC02352 LINC02356 LINC02361 LINC02363 LINC02366 LINC02371 LINC02372 LINC02377 LINC02387 LINC02391 LINC02403 LINC02408 LINC02410 LINC02412 LINC02418 LINC02424 LINC02429
LINC02432 LINC02453 LINC02454 LINC02458 LINC02473 LINC02475 LINC02482 LINC02491 LINC02493 LINC02499 LINC02507 LINC02509 LINC02511 LINC02517 LINC02518 LINC02522 LINC02525 LINC02530 LINC02532 LINC02535 LINC02541 LINC02542 LINC02547 LINC02550 LINC02552
LINC02554 LINC02572 LINC02577 LINC02579 LINC02583 LINC02587 LINC02593 LINC02594 LINC02607 LINC02608 LINC02609 LINC02610 LINC02611 LINC02613 LINC02614 LINC02615 LINC02620 LINC02642 LINC02643 LINC02644 LINC02652 LINC02683 LINC02684 LINC02691 LINC02693
LINC02709 LINC02711 LINC02716 LINC02722 LINC02723 LINC02724 LINC02730 LINC02733 LINC02734 LINC02739 LINC02742 LINC02747 LINC02749 LINC02751 LINC02754 LINC02756 LINC02757 LINC02762 LINC02764 LINC02772 LINC02774 LINC02777 LINC02789 LINC02790 LINC02798
LINC02800 LINC02803 LINC02815 LINC02817 LINC02823 LINC02831 LINC02843 LINC02845 LINC02846 LINC02848 LINC02851 LINC02853 LINC02863 LINC02868 LINC02869 LINC02870 LINC02872 LINC02873 LINC02875 LINC02882 LINC02884 LINC02889 LINC02891 LINC02893 LINC02897
LINC02898 LINC02899 LINC02901 LINC02909 LINC02912 LINC02914 LINC02920 LINC02936 LINC02941 LINC02944 LINC02945 LINC02947 LINC02950 LINC02951 LINC02953 LINC02958 LINC02961 LINC02971 LINC02980 LINC02981 LINC02982 LINC02983 LINC02984 LINC02985 LINC02987
LINC03002 LINC03007 LINC03008 LINC03009 LINC03011 LINC03012 LINC03013 LINC03014 LINC03015 LINC03016 LINC03017 LINC03019 LINC03021 LINC03023 LINC03025 LINC03033 LINC03040 LINC03042 LINC03050 LINC03051 LINC03052 LINC03053 LINC03062 LINC03064 LINC03065
LINC03070 LINC03099 LINC03100 LINC03122 LINC03125 LINC03126 LINC03135 LINC03140 LINC03143 LINC03146 LINC03199 LINC03234 LINC03235 LINC03236 LINGO1 LINGO1-AS2 LINS1 LIPA LIPC LIPC-AS1 LIPE LIPH LIPM LIPT1 LIPT2
LIPT2-AS1 LITAF LITAFD LITATS1 LIX1 LIX1L LIX1L-AS1 LL0XNC01-250H12.3 LLGL1 LLGL2 LLPH LLPH-DT LMAN1 LMAN1L LMAN2 LMAN2L LMBR1 LMBR1L LMBRD1 LMBRD2 LMCD1 LMF1 LMF2 LMLN LMNA
LMNB1 LMNB1-DT LMNB2 LMNTD1 LMNTD2 LMO1 LMO2 LMO3 LMO4 LMO7 LMO7-AS1 LMOD1 LMTK1 LMTK2 LMTK3 LMX1B LMX1B-DT LNC-LBCS LNCATV LNCBRM LNCMB1 LNCMB2 LNCOC1 LNCOG LNCTAM34A
LNP1 LNPEP LNPK LNX1 LNX1-AS1 LNX1-AS2 LNX2 LOC100128052 LOC100128059 LOC100128093 LOC100128362 LOC100128770 LOC100129554 LOC100129589 LOC100129847 LOC100129923 LOC100130268 LOC100130357 LOC100130612 LOC100130731 LOC100130801 LOC100131041 LOC100131496 LOC100132659 LOC100132669
LOC100132834 LOC100271832 LOC100287148 LOC100287290 LOC100287498 LOC100287808 LOC100288208 LOC100288416 LOC100288637 LOC100289230 LOC100289518 LOC100310782 LOC100419016 LOC100419046 LOC100419293 LOC100419318 LOC100419553 LOC100419572 LOC100419679 LOC100419928 LOC100420053 LOC100420066 LOC100420211 LOC100420226 LOC100420247
LOC100420298 LOC100420347 LOC100420514 LOC100420534 LOC100420647 LOC100420742 LOC100420790 LOC100420801 LOC100420879 LOC100420899 LOC100421142 LOC100421173 LOC100421201 LOC100421257 LOC100421259 LOC100421336 LOC100421343 LOC100421347 LOC100421775 LOC100422188 LOC100422204 LOC100422399 LOC100422497 LOC100422627 LOC100505782
LOC100505942 LOC100506235 LOC100506405 LOC100506474 LOC100507053 LOC100507250 LOC100507336 LOC100507562 LOC100533631 LOC100652758 LOC100652967 LOC100996437 LOC100996660 LOC101059974 LOC101060000 LOC101060067 LOC101060164 LOC101926907 LOC101926948 LOC101926956 LOC101926964 LOC101927018 LOC101927141 LOC101927143 LOC101927259
LOC101927269 LOC101927344 LOC101927377 LOC101927413 LOC101927434 LOC101927468 LOC101927495 LOC101927557 LOC101927572 LOC101927575 LOC101927588 LOC101927608 LOC101927609 LOC101927661 LOC101927687 LOC101927690 LOC101927702 LOC101927708 LOC101927769 LOC101927793 LOC101927798 LOC101927822 LOC101927839 LOC101927845 LOC101927847
LOC101927896 LOC101927914 LOC101927993 LOC101928008 LOC101928009 LOC101928053 LOC101928093 LOC101928389 LOC101928401 LOC101928450 LOC101928499 LOC101928516 LOC101928525 LOC101928596 LOC101928708 LOC101928782 LOC101928796 LOC101928893 LOC101928894 LOC101928924 LOC101928994 LOC101929104 LOC101929106 LOC101929269 LOC101929270
LOC101929297 LOC101929408 LOC101929457 LOC101929470 LOC101929488 LOC101929494 LOC101929532 LOC101929536 LOC101929566 LOC101929609 LOC101929657 LOC101929698 LOC101929718 LOC101930276 LOC102467226 LOC102546299 LOC102723305 LOC102723324 LOC102723364 LOC102723536 LOC102723690 LOC102723701 LOC102723834 LOC102723896 LOC102723971
LOC102724023 LOC102724087 LOC102724135 LOC102724159 LOC102724434 LOC102724624 LOC102724849 LOC102724877 LOC105274304 LOC105369147 LOC105369167 LOC105369187 LOC105369306 LOC105369558 LOC105369728 LOC105369885 LOC105369908 LOC105370024 LOC105370047 LOC105370061 LOC105370103 LOC105370185 LOC105370455 LOC105370460 LOC105370489
LOC105370532 LOC105370645 LOC105370769 LOC105370777 LOC105370792 LOC105370802 LOC105370921 LOC105370941 LOC105370947 LOC105370954 LOC105370969 LOC105371062 LOC105371079 LOC105371083 LOC105371200 LOC105371240 LOC105371279 LOC105371430 LOC105371574 LOC105371757 LOC105371773 LOC105371789 LOC105371899 LOC105371956 LOC105372143
LOC105372165 LOC105372244 LOC105372253 LOC105372295 LOC105372321 LOC105372424 LOC105372430 LOC105372480 LOC105372558 LOC105372703 LOC105372705 LOC105372710 LOC105372753 LOC105372969 LOC105372988 LOC105373223 LOC105373418 LOC105373496 LOC105373888 LOC105373974 LOC105374171 LOC105374235 LOC105374308 LOC105374428 LOC105374593
LOC105374780 LOC105374796 LOC105374901 LOC105374971 LOC105375050 LOC105375070 LOC105375166 LOC105375303 LOC105375341 LOC105375483 LOC105375610 LOC105375635 LOC105375743 LOC105375781 LOC105375851 LOC105375878 LOC105375903 LOC105375924 LOC105375977 LOC105375992 LOC105376060 LOC105376219 LOC105376292 LOC105376314 LOC105376429
LOC105376588 LOC105376805 LOC105376892 LOC105376944 LOC105377134 LOC105377155 LOC105377259 LOC105377329 LOC105377366 LOC105377543 LOC105377797 LOC105378482 LOC105378933 LOC105379109 LOC105379224 LOC105379340 LOC105379342 LOC105379388 LOC107984195 LOC107984643 LOC107984851 LOC107984948 LOC107985020 LOC107985028 LOC107985101
LOC107985532 LOC107985535 LOC107985579 LOC107985688 LOC107985792 LOC107986178 LOC107986277 LOC107986281 LOC107986453 LOC107986494 LOC107986768 LOC107986822 LOC107986837 LOC107986951 LOC112268136 LOC112268270 LOC112268411 LOC115308161 LOC117779438 LOC122455340 LOC122526780 LOC124900175 LOC124900178 LOC124900179 LOC124900180
LOC124900188 LOC124900192 LOC124900193 LOC124900199 LOC124900204 LOC124900209 LOC124900212 LOC124900217 LOC124900236 LOC124900237 LOC124900241 LOC124900256 LOC124900259 LOC124900268 LOC124900270 LOC124900271 LOC124900275 LOC124900285 LOC124900291 LOC124900296 LOC124900305 LOC124900311 LOC124900316 LOC124900322 LOC124900327
LOC124900333 LOC124900339 LOC124900346 LOC124900347 LOC124900352 LOC124900372 LOC124900375 LOC124900380 LOC124900398 LOC124900406 LOC124900410 LOC124900414 LOC124900422 LOC124900425 LOC124900426 LOC124900428 LOC124900430 LOC124900431 LOC124900439 LOC124900455 LOC124900473 LOC124900476 LOC124900490 LOC124900500 LOC124900516
LOC124900526 LOC124900531 LOC124900533 LOC124900552 LOC124900554 LOC124900557 LOC124900558 LOC124900560 LOC124900632 LOC124900637 LOC124900775 LOC124900886 LOC124901020 LOC124901122 LOC124901196 LOC124901355 LOC124901405 LOC124901508 LOC124901527 LOC124901582 LOC124901619 LOC124901990 LOC124902045 LOC124902062 LOC124902076
LOC124902081 LOC124902096 LOC124902108 LOC124902178 LOC124902280 LOC124902333 LOC124902337 LOC124902453 LOC124902477 LOC124902629 LOC124902709 LOC124902723 LOC124902727 LOC124902752 LOC124902769 LOC124902827 LOC124902860 LOC124902888 LOC124902923 LOC124902940 LOC124903031 LOC124903037 LOC124903099 LOC124903372 LOC124903398
LOC124903420 LOC124903422 LOC124903435 LOC124903523 LOC124903567 LOC124903587 LOC124903629 LOC124903667 LOC124903670 LOC124903750 LOC124903852 LOC124903931 LOC124903956 LOC124904039 LOC124904048 LOC124904072 LOC124904137 LOC124904151 LOC124904153 LOC124904154 LOC124904242 LOC124904380 LOC124904411 LOC124904522 LOC124904542
LOC124904544 LOC124904546 LOC124904580 LOC124904613 LOC124904631 LOC124904642 LOC124904669 LOC124904686 LOC124904695 LOC124904769 LOC124904795 LOC124904890 LOC124904917 LOC124905013 LOC124905092 LOC124905119 LOC124905134 LOC124905170 LOC124905258 LOC124905270 LOC124905292 LOC124905716 LOC124906140 LOC124906142 LOC124906148
LOC124906195 LOC124906209 LOC124906340 LOC124906343 LOC124906379 LOC124906551 LOC124906712 LOC124906892 LOC124907725 LOC124907760 LOC124907878 LOC124907880 LOC124907890 LOC124908064 LOC124909376 LOC124909383 LOC124909401 LOC124909425 LOC124909446 LOC124909496 LOC127814295 LOC128071543 LOC153910 LOC158434 LOC283299
LOC283683 LOC284788 LOC285097 LOC388282 LOC389199 LOC389602 LOC390332 LOC391092 LOC392180 LOC400622 LOC401703 LOC402279 LOC403312 LOC441239 LOC442497 LOC613206 LOC643307 LOC645967 LOC646012 LOC646548 LOC729732 LOC729998 LOC730098 LOC730338 LOC730668
LOC93429 LOC93463 LOH12CR2 LOLI1 LONP1 LONP2 LONRF1 LONRF3 LOX LOXHD1 LOXL1 LOXL1-AS1 LOXL2 LOXL2-AS1 LOXL3 LOXL4 LPAR1 LPAR2 LPAR3 LPAR4 LPAR5 LPAR6 LPCAT1 LPCAT2 LPCAT3
LPCAT4 LPGAT1 LPGAT1-AS1 LPIN1 LPIN2 LPIN3 LPL LPP LPP-AS2 LPXN LRAT LRATD1 LRATD2 LRBA LRBA-AS1 LRCH1 LRCH2 LRCH3 LRCH4 LRCOL1 LRFN2 LRFN3 LRFN4 LRFN5 LRG1
LRGUK LRIF1 LRIG1 LRIG2 LRIG2-DT LRIG3 LRIG3-DT LRIT1 LRMDA LRP1 LRP1-AS LRP10 LRP11 LRP11-AS1 LRP12 LRP1B LRP2 LRP2BP LRP3 LRP4 LRP4-AS1 LRP5 LRP5L LRP6 LRP8
LRPAP1 LRPPRC LRR1 LRRC1 LRRC10B LRRC14 LRRC14B LRRC15 LRRC17 LRRC2 LRRC2-AS1 LRRC20 LRRC23 LRRC24 LRRC25 LRRC26 LRRC27 LRRC28 LRRC3-DT LRRC32 LRRC34 LRRC36 LRRC37A11P LRRC37A16P LRRC37A17P
LRRC37A3 LRRC37A5P LRRC37A6P LRRC37B LRRC4 LRRC40 LRRC41 LRRC42 LRRC45 LRRC46 LRRC47 LRRC49 LRRC4B LRRC4C LRRC51 LRRC52 LRRC52-AS1 LRRC53 LRRC56 LRRC57 LRRC58 LRRC59 LRRC61 LRRC63 LRRC69
LRRC7 LRRC70 LRRC71 LRRC74B LRRC75A LRRC75B LRRC77P LRRC78P LRRC8A LRRC8B LRRC8C LRRC8C-DT LRRC8D LRRC8E LRRC9 LRRCC1 LRRD1 LRRFIP1 LRRFIP2 LRRIQ1 LRRIQ3 LRRK1 LRRK2 LRRN1 LRRN2
LRRN3 LRRN4 LRRTM1 LRRTM3 LRRTM4 LRSAM1 LRTM1 LRTM2 LRWD1 LSAMP LSG1 LSM1 LSM10 LSM11 LSM12 LSM14A LSM14B LSM2 LSM3 LSM4 LSM5 LSM6 LSM7 LSM8 LSMEM1
LSP1 LSR LSS LST1 LTA4H LTAP1 LTB4R LTB4R2 LTBP1 LTBP2 LTBP3 LTBP4 LTBR LTC4S LTF LTK LTN1 LTO1 LTV1 LUADT1 LUARIS LUC7L LUC7L2 LUC7L3 LUCAT1
LUM LURAP1 LURAP1L LURAP1L-AS1 LUZP1 LUZP2 LVRN LXN LY6D LY6E LY6G5C LY6H LY6K LY6S-AS1 LY75 LY75-CD302 LY86 LY9 LY96 LYAR LYL1 LYN LYNX1 LYPD1 LYPD3
LYPD5 LYPD6 LYPD6B LYPLA1 LYPLA2 LYPLAL1 LYPLAL1-DT LYRM1 LYRM2 LYRM4 LYRM7 LYRM9 LYSET LYSMD1 LYSMD2 LYSMD3 LYSMD4 LYST LYZ LYZL6 LZIC LZTFL1 LZTR1 LZTS1 LZTS1-AS1
LZTS2 LZTS3 M1AP M6PR MAB21L1 MAB21L2 MAB21L3 MAB21L4 MACC1 MACF1 MACIR MACO1 MACROD1 MACROD2 MACROH2A1 MACROH2A2 MAD1L1 MAD2L1 MAD2L1BP MAD2L2 MADCAM1 MADD MADD-AS1 MAEA MAEL
MAF MAF1 MAFA MAFB MAFF MAFG MAFK MAFTRR MAG MAGEA11 MAGEA4 MAGEB16 MAGEC3 MAGED1 MAGED2 MAGEE1 MAGEF1 MAGEH1 MAGEL2 MAGI1 MAGI1-AS1 MAGI2 MAGI2-AS3 MAGI3 MAGIX
MAGOH MAGOH-DT MAGOHB MAGT1 MAHAC MAIP1 MAJIN MAK MAK16 MAL2 MALAT1 MALL MALRD1 MALRD1-AS1 MALSU1 MALT1 MALT1-AS1 MAMDC2 MAMDC2-AS1 MAML1 MAML2 MAML3 MAMLD1 MAMSTR MAN1A1
MAN1A2 MAN1B1 MAN1B1-DT MAN1C1 MAN2A1 MAN2A2 MAN2B1 MAN2B2 MAN2C1 MANBA MANBAL MANCR MANEA MANEA-DT MANEAL MANF MANSC1 MAOA MAOB MAP1A MAP1B MAP1LC3A MAP1LC3B MAP1LC3B2 MAP1LC3C
MAP1S MAP2 MAP2K1 MAP2K2 MAP2K3 MAP2K4 MAP2K4P1 MAP2K5 MAP2K5-DT MAP2K6 MAP2K7 MAP3K1 MAP3K10 MAP3K11 MAP3K12 MAP3K13 MAP3K14 MAP3K15 MAP3K19 MAP3K2 MAP3K2-DT MAP3K20 MAP3K21 MAP3K3 MAP3K4
MAP3K4-AS1 MAP3K5 MAP3K6 MAP3K7 MAP3K7CL MAP3K8 MAP3K9 MAP3K9-DT MAP4 MAP4K1 MAP4K1-AS1 MAP4K2 MAP4K3 MAP4K3-DT MAP4K4 MAP4K5 MAP6 MAP6D1 MAP7 MAP7-AS1 MAP7D1 MAP7D2 MAP7D3 MAP9 MAPDA
MAPK1 MAPK10 MAPK11 MAPK12 MAPK13 MAPK14 MAPK15 MAPK1IP1L MAPK3 MAPK4 MAPK6 MAPK6-DT MAPK7 MAPK8 MAPK8IP1 MAPK8IP2 MAPK8IP3 MAPK8IP3-AS1 MAPK9 MAPK9-DT MAPKAP1 MAPKAPK2 MAPKAPK3 MAPKAPK5 MAPKAPK5-AS1
MAPKBP1 MAPRE1 MAPRE2 MAPRE3 MAPT MAPT-IT1 MARCHF1 MARCHF10 MARCHF10-AS1 MARCHF10-DT MARCHF2 MARCHF3 MARCHF4 MARCHF5 MARCHF6 MARCHF6-DT MARCHF7 MARCHF8 MARCHF9 MARCKS MARCKSL1 MARF1 MARK1 MARK2 MARK2P4
MARK2P5 MARK3 MARK4 MARS1 MARS2 MARVELD1 MARVELD2 MARVELD3 MASCRNA MASP1 MAST1 MAST2 MAST3 MAST4 MASTL MAT1A MAT2A MAT2B MATCAP1 MATCAP2 MATK MATN1 MATN1-AS1 MATN2 MATN3
MATR3 MAU2 MAVS MAX MAZ MB MB21D2 MBD1 MBD2 MBD3 MBD3L1 MBD4 MBD5 MBD6 MBIP MBL1P MBL2 MBLAC1 MBLAC2 MBNL1 MBNL1-AS1 MBNL2 MBNL3 MBOAT1 MBOAT2
